GO term: skin development
Species: Gallus gallus
Database: Gene Ontology annotations
Description: The process whose specific outcome is the progression of the skin over time, from its formation to the mature structure. The skin is the external membranous integument of an animal. In vertebrates the skin generally consists of two layers, an outer nonsensitive and nonvascular epidermis (cuticle or skarfskin) composed of cells which are constantly growing and multiplying in the deeper, and being thrown off in the superficial layers, as well as an inner vascular dermis (cutis, corium or true skin) composed mostly of connective tissue.
Identifier: GO:0043588
Synonyms: animal skin development
Parent terms: is a animal organ development
Child terms with annotated genes: keratinocyte differentiation (36); skin morphogenesis (7); skin epidermis development (12)
Aspect: biological process
Evidence codes: IBA biological aspect of ancestor; IEA electronic annotation; IEP expression pattern

Genes annotated directly (1):
- PTN (pleiotrophin): involved in, IEP PMID:19526365

Genes annotated directly: involved in, IBA (4):
- COL1A1 (collagen type I alpha 1 chain)
- COL3A1 (collagen type III alpha 1 chain)
- COL1A2 (collagen type I alpha 2 chain)
- DSP (desmoplakin)

Genes annotated directly: involved in, IEA (11):
- FBN1 (fibrillin 1)
- COL5A1 (collagen type V alpha 1 chain)
- BLOC1S6 (biogenesis of lysosomal organelles complex 1 subunit 6)
- DHCR24 (24-dehydrocholesterol reductase)
- RIPK4 (receptor interacting serine/threonine kinase 4)
- PKD1 (polycystin 1, transient receptor potential channel interacting)
- DACT2 (dishevelled binding antagonist of beta catenin 2)
- ITGA3 (integrin subunit alpha 3)
- ABCB6 (ATP binding cassette subfamily B member 6)
- NFKBIZ (NFKB inhibitor zeta)
- CDH11 (cadherin 11)

Further genes annotated to more specific terms (48):
- A0A8V0YHD2
- A0A8V0ZYG9
- ACER1 (alkaline ceramidase 1)
- ADAM9 (ADAM metallopeptidase domain 9)
- AHDC1 (AT-hook DNA binding motif containing 1)
- ANXA1 (annexin A1)
- ASAH1 (N-acylsphingosine amidohydrolase (acid ceramidase) 1)
- BCR (BCR activator of RhoGEF and GTPase)
- CCDC160 (coiled-coil domain containing 160)
- CERS3 (ceramide synthase 3)
- CSTA (cystatin A)
- DLL1 (delta like canonical Notch ligand 1)
- EPHA2 (EPH receptor A2)
- FA2H (fatty acid 2-hydroxylase)
- GATA6 (GATA binding protein 6)
- GRHL2 (grainyhead like transcription factor 2)
- GRHL3 (grainyhead like transcription factor 3)
- HDAC3 (histone deacetylase 3)
- IFT22 (intraflagellar transport 22)
- IFT27 (intraflagellar transport 27)
- IL18 (interleukin 18)
- ITGA6 (integrin subunit alpha 6)
- KDF1 (keratinocyte differentiation factor 1)
- KRT14 (keratin 14)
- KRT17 (keratin 17)
- KRT3 (keratin 3)
- KRT5 (keratin 5)
- KRT6A (keratin 6A)
- KRT7 (keratin 7)
- KRT75 (keratin 75)
- KRT75L1 (keratin, type II cytoskeletal 75-like 1)
- KRT75L2 (KRT75L1 keratin, type II cytoskeletal 75-like 2)
- KRT75L4 (keratin, type II cytoskeletal 75-like 4)
- KRT80 (keratin 80)
- LOC107055419 (keratin, type II cytoskeletal 7-like)
- LOC112529929 (keratin, type II cytoskeletal 4-like)
- LOC431300 (keratin, type II cytoskeletal 79-like)
- LOC768978 (keratin, type II cytoskeletal 73-like)
- MED1 (mediator complex subunit 1)
- PSEN1 (presenilin 1)
- SCEL (sciellin)
- SFN (stratifin)
- ST14 (suppression of tumorigenicity 14)
- TGM3 (transglutaminase 3)
- TMEM79 (transmembrane protein 79)
- UGCG (UDP-glucose ceramide glucosyltransferase)
- VPS33B (VPS33B late endosome and lysosome associated)
- WNT11 (Wnt family member 11)
